Organism: Homo sapiens
Source: miEAA, NPInter mature

microRNAs (8):
- hsa-miR-103a-2-5p
- hsa-miR-92b-3p
- hsa-miR-25-3p
- hsa-miR-33a-3p
- hsa-miR-33b-3p
- hsa-miR-367-3p
- hsa-miR-363-5p
- hsa-miR-92a-1-5p

microRNA set: RP11-384D10.1
